# tolfenamic acid

Organism: Homo sapiens
Source: DSigDB
Evidence: PubChem bioassay activity

Targets (16):
- ATG4B (autophagy related 4B cysteine peptidase): IC50_Mean 8.17 uM
- CYP1A2 (cytochrome P450 family 1 subfamily A member 2)
- CYP2C9 (cytochrome P450 family 2 subfamily C member 9): Potency 3.1623 uM
- EHMT2 (euchromatic histone lysine methyltransferase 2): Potency 44.6684 uM
- GFER (growth factor, augmenter of liver regeneration)
- GNAI1 (G protein subunit alpha i1)
- HIF1A (hypoxia inducible factor 1 subunit alpha): Potency 10.0 uM
- HPGD (15-hydroxyprostaglandin dehydrogenase): Potency 14.1254 uM
- NFE2L2 (NFE2 like bZIP transcription factor 2): Ratio Potency (uM) 23.7083 uM; Potency 26.6011 uM
- NR3C1 (nuclear receptor subfamily 3 group C member 1)
- PLA2G1B (phospholipase A2 group IB): IC50_Mean 7.74 uM
- PPARD (peroxisome proliferator activated receptor delta)
- PPARG (peroxisome proliferator activated receptor gamma)
- RGS12 (regulator of G protein signaling 12)
- SLC12A5 (solute carrier family 12 member 5)
- VDR (vitamin D receptor): Potency 44.6684 uM
